# NR1H3 (nuclear receptor subfamily 1 group H member 3)

Organism: Homo sapiens
Source: ChEA3 tissue library, pancreas
Content: genes co-expressed with the factor in samples of this tissue

Co-expressed genes (300):
RHBDF1 ATG2A ARHGAP27 SIPA1 ARHGEF2 AMDHD2 DTX2 ALDH3B1 PRSS51 CDC42EP2 EFNB1 POLM UNC93B1 PLCD3 OSBPL5 PLCB3 MYO18A EML3 PLA2R1 CLCN7 AC141586.5 TRIOBP ZNF341 NFATC2IP SLC68A2P
ACBD4 PLPP2 ADAM15 PABPC1L RTEL1 NRBP2 SPSB3 SPATA20 ZGPAT TNRC18 MVP GSDMD PRSS21 DGAT1 LRRC56 ANKMY1 EHMT2 ENTPD8 MAP3K11 E4F1 SAMD10 RIN1 OGFR MTG2 TECPR1
ATF6B CAPN10 TUT1 PARP3 TSC2 PDPK2P LRFN4 GRK2 LBHD1 IL2RG TCIRG1 HDAC7 FAM111A SHROOM1 CAPN15 ADCK5 RAPGEF3 DGKQ EME2 SH3BP2 NAPRT TMEM44 RNPEPL1 MLKL SLC67A1
TAFAZZIN HDAC10 IKBKE SSH3 MNMIP1 CORO1B FBXL6 NUMA1 CALHM2 SOX13 MROH6 POLD4 DENND3 BRAT1 TBL3 PNPLA2 FBXL8 POLL PML ACTMAP CTDSP1 ALDH16A1 SLC52A2 TRIP10 SIRT7
PLD2 LIME1 UBALD1 SLC29A2 C15orf62 STEAP2 ARFRP1 THOC6 UCKL1 TKFC GALE RP4-583P15.15 TPCN1 EVPL TRMT1 STING1 RHBDF2 ZNF707 ABCC3 RABEP2 TRADD TMCO4 NFKB2 MIIP DHX58
FAM234A ARAP3 SLAMF6P1 CCHCR1 ARHGEF1 RNF31 PTK6 SLC12A9 DOCK5 TRABD GDPD5 MED15 TMUB2 CAPG ATP13A2 KCNN4 TRMT2A RP11-347C12.3 RP11-927P21.4 SLC52A3 LPCAT4 FAAP100 DNASE1L2 SLC8B1 NAGPA
ZG16B PYROXD2 RASSF7 DDX51 STK25 TRIM11 CREB3L1 RHOT2 ARFGAP1 KLC4 ZFTRAF1 DENND6B SLC16A5 GET4 C6orf141 NPRL3 SHARPIN CLIP2 REXO1 RP11-253I19.4 EHBP1L1 MTCO1P39 MST1R HSF1 POLRMT
LGR6 CBLN3 TTC7A ACY1 TEPSIN MUTYH AGAP5 TLDC2 TRMT61A SPRN MGAT4B CCDC142 SULT1A3 ADAMTSL5 ABTB1 FRS3 NEK8 MSH5 RP11-424M22.1 SPNS1 PRPF6 SLC75A1 AC073150.6 RP5-979D14.1 ASL
TJP3 DDX11 LY6E PCED1A IRF7 IGHMBP2 INF2 RRN3P3 BRF1 ANKRD13D INTS11 RAB40C FHOD1 ZNF335 TMEM198B PLEKHM1P1 TMC6 LMF2 TONSL UNC13D ADAM8 AXIN1 SH2B1 RTEL1-TNFRSF6B RFNG
TNK2 INPPL1 LRRC14 SCRN2 MGLL PLEK2 BAIAP2L2 ZNF205 RNF207 LGALS3BP ZMIZ2 ACCS FLYWCH1 HGS PLXNB2 ADGRE5 LAT LZTS2 RFX1 DGLUCY SLC26A6 CAPN5 DHX34 WBP1 FCHSD1
SLX1A ZNF276 ARRDC1 PSD4 ZMYND8 JRK MACROD1 OPLAH PIGQ UNKL TMC7 C1orf159 MAPK8IP3 SLC2A4RG NOC4L KLK10 CACNB3 ARHGAP45 STX4 FASTK MT-CO1 EGFL8 TEDC1 MPRIP GLI4
PCYT2 PLK3 MIGA2 ZDHHC8 ABHD16B UPK3B SIGIRR SIX5 WDR24 TBC1D10B ZBTB48 DPP9 D2HGDH TSNARE1 THBS3 AP5Z1 RP11-291L22.9 ATP13A1 MTA1 FBF1 MIER2 EEF2K SBNO2 PEAR1 ADAMTS13
